Disease: Osteoarthrosis Deformans
Species: Homo sapiens
Database: DisGeNET, curated associations
UMLS: C0086743
Class: Disease or Syndrome

Associated genes (93):
- ACO1 (aconitase 1): score 0.30; CTD; 1 papers
- ACTB (actin beta): score 0.30; CTD; 1 papers
- AGER (advanced glycosylation end-product specific receptor): score 0.30; CTD; 1 papers
- AK4 (adenylate kinase 4): score 0.30; CTD; 1 papers
- ATP1A3 (ATPase Na+/K+ transporting subunit alpha 3): score 0.30; CTD; 1 papers
- ATP6V1B2 (ATPase H+ transporting V1 subunit B2): score 0.30; CTD; 1 papers
- BMP4 (bone morphogenetic protein 4): score 0.30; CTD; 1 papers
- BMP6 (bone morphogenetic protein 6): score 0.30; CTD; 1 papers
- CALCA (calcitonin related polypeptide alpha): score 0.30; CTD; 1 papers
- RUNX2 (RUNX family transcription factor 2): score 0.30; CTD; 1 papers
- CHI3L1 (chitinase 3 like 1): score 0.30; CTD; 1 papers
- CLU (clusterin): score 0.30; CTD; 2 papers
- CLIC1 (CLIC family member 1): score 0.30; CTD; 1 papers
- COL1A2 (collagen type I alpha 2 chain): score 0.30; CTD; 1 papers
- COL2A1 (collagen type II alpha 1 chain): score 0.30; CTD; 2 papers
- COL6A2 (collagen type VI alpha 2 chain): score 0.30; CTD; 1 papers
- COMP (cartilage oligomeric matrix protein): score 0.30; CTD; 1 papers
- CTSD (cathepsin D): score 0.30; CTD; 1 papers
- CTSK (cathepsin K): score 0.30; CTD; 1 papers
- AKR1C1 (aldo-keto reductase family 1 member C1): score 0.30; CTD; 1 papers
- AKR1C2 (aldo-keto reductase family 1 member C2): score 0.30; CTD; 1 papers
- DDX3X (DEAD-box helicase 3 X-linked): score 0.30; CTD; 1 papers
- DPEP1 (dipeptidase 1): score 0.30; CTD; 1 papers
- DPYSL2 (dihydropyrimidinase like 2): score 0.30; CTD; 1 papers
- EEF2 (eukaryotic translation elongation factor 2): score 0.30; CTD; 1 papers
- ENO1 (enolase 1): score 0.30; CTD; 1 papers
- ESD (esterase D): score 0.30; CTD; 1 papers
- ETFA (electron transfer flavoprotein subunit alpha): score 0.30; CTD; 1 papers
- FRZB (frizzled related protein): score 0.30; CTD; 0 papers
- FTL (ferritin light chain): score 0.30; CTD; 1 papers
- GAPDH (glyceraldehyde-3-phosphate dehydrogenase): score 0.30; CTD; 1 papers
- GLS (glutaminase): score 0.30; CTD; 1 papers
- CXCL2 (C-X-C motif chemokine ligand 2): score 0.30; CTD; 1 papers
- HADHA (hydroxyacyl-CoA dehydrogenase trifunctional multienzyme complex subunit alpha): score 0.30; CTD; 1 papers
- IDH2 (isocitrate dehydrogenase (NADP(+)) 2): score 0.30; CTD; 1 papers
- IDH3A (isocitrate dehydrogenase (NAD(+)) 3 catalytic subunit alpha): score 0.30; CTD; 1 papers
- IL1B (interleukin 1 beta): score 0.30; CTD; 1 papers
- LTBP3 (latent transforming growth factor beta binding protein 3): score 0.30; CTD; 2 papers
- SMAD3 (SMAD family member 3): score 0.30; CTD; 2 papers
- MATN3 (matrilin 3): score 0.30; CTD; 0 papers
- MSN (moesin): score 0.30; CTD; 1 papers
- NDUFV1 (NADH:ubiquinone oxidoreductase core subunit V1): score 0.30; CTD; 1 papers
- NDUFS8 (NADH:ubiquinone oxidoreductase core subunit S8): score 0.30; CTD; 1 papers
- NME2 (NME/NM23 nucleoside diphosphate kinase 2): score 0.30; CTD; 1 papers
- OPA1 (OPA1 mitochondrial dynamin like GTPase): score 0.30; CTD; 1 papers
- PDHA1 (pyruvate dehydrogenase E1 subunit alpha 1): score 0.30; CTD; 1 papers
- PLCD1 (phospholipase C delta 1): score 0.30; CTD; 1 papers
- PLOD2 (procollagen-lysine,2-oxoglutarate 5-dioxygenase 2): score 0.30; CTD; 1 papers
- PLS3 (plastin 3): score 0.30; CTD; 1 papers
- POU3F3 (POU class 3 homeobox 3): score 0.30; CTD; 1 papers
- PPARG (peroxisome proliferator activated receptor gamma): score 0.30; CTD; 1 papers
- PPP2R1A (protein phosphatase 2 scaffold subunit Aalpha): score 0.30; CTD; 1 papers
- PSMB1 (proteasome 20S subunit beta 1): score 0.30; CTD; 1 papers
- RAN (RAN, member RAS oncogene family): score 0.30; CTD; 1 papers
- S100A4 (S100 calcium binding protein A4): score 0.30; CTD; 1 papers
- CXCL6 (C-X-C motif chemokine ligand 6): score 0.30; CTD; 1 papers
- SDCBP (syndecan binding protein): score 0.30; CTD; 1 papers
- SDHA (succinate dehydrogenase complex flavoprotein subunit A): score 0.30; CTD; 1 papers
- SGCG (sarcoglycan gamma): score 0.30; CTD; 1 papers
- SLC2A1 (solute carrier family 2 member 1): score 0.30; CTD; 1 papers
- SOD2 (superoxide dismutase 2): score 0.30; CTD; 3 papers
- TGFB1 (transforming growth factor beta 1): score 0.30; CTD; 1 papers
- TGM2 (transglutaminase 2): score 0.30; CTD; 1 papers
- TXNRD1 (thioredoxin reductase 1): score 0.30; CTD; 1 papers
- VDAC2 (voltage dependent anion channel 2): score 0.30; CTD; 1 papers
- EZR (ezrin): score 0.30; CTD; 1 papers
- VIM (vimentin): score 0.30; CTD; 2 papers
- TFPI2 (tissue factor pathway inhibitor 2): score 0.30; CTD; 1 papers
- GDF5 (growth differentiation factor 5): score 0.30; CTD; 2 papers
- MYH13 (myosin heavy chain 13): score 0.30; CTD; 1 papers
- FGF18 (fibroblast growth factor 18): score 0.30; CTD; 1 papers
- ALDH1A2 (aldehyde dehydrogenase 1 family member A2): score 0.30; CTD; 1 papers
- SCRN1 (secernin 1): score 0.30; CTD; 1 papers
- MVP (major vault protein): score 0.30; CTD; 1 papers
- TNFSF15 (TNF superfamily member 15): score 0.30; CTD; 1 papers
- PDCD6IP (programmed cell death 6 interacting protein): score 0.30; CTD; 1 papers
- EDIL3 (EGF like and discoidin domains 3): score 0.30; CTD; 1 papers
- TRAP1 (TNF receptor associated protein 1): score 0.30; CTD; 1 papers
- ADGRG2 (adhesion G protein-coupled receptor G2): score 0.30; CTD; 1 papers
- ACAA2 (acetyl-CoA acyltransferase 2): score 0.30; CTD; 1 papers
- SEC23A (SEC23 homolog A, COPII component): score 0.30; CTD; 1 papers
- P3H3 (prolyl 3-hydroxylase 3): score 0.30; CTD; 1 papers
- YWHAQ (tyrosine 3-monooxygenase/tryptophan 5-monooxygenase activation protein theta): score 0.30; CTD; 1 papers
- IMMT (inner membrane mitochondrial protein): score 0.30; CTD; 1 papers
- TRIM2 (tripartite motif containing 2): score 0.30; CTD; 1 papers
- CLIC4 (CLIC family member 4): score 0.30; CTD; 1 papers
- HIBCH (3-hydroxyisobutyryl-CoA hydrolase): score 0.30; CTD; 1 papers
- DAPP1 (dual adaptor of phosphotyrosine and 3-phosphoinositides 1): score 0.30; CTD; 1 papers
- ASPN (asporin): score 0.30; CTD; 0 papers
- RCN3 (reticulocalbin 3): score 0.30; CTD; 1 papers
- TRPV4 (transient receptor potential cation channel subfamily V member 4): score 0.30; CTD; 1 papers
- ISOC2 (isochorismatase domain containing 2): score 0.30; CTD; 1 papers
- GSTK1 (glutathione S-transferase kappa 1): score 0.30; CTD; 1 papers
